Relations of Homo sapiens HDAC9 in curated interaction databases, through Pathway Commons

HDAC9 interacts with ADAR (IntAct/BioGRID) [PMID 23752268]; ALB (BioGRID) [PMID 33961781]; ANKRA2 (IntAct/BioGRID) [PMID 15964851, 35044719]; ANXA8 (BioGRID) [PMID 33961781]; BCL6 (IntAct/BioGRID/HPRD) [PMID 12590135, 16147992]; CAMK1 (BioGRID) [PMID 15166223]; CAPG (BioGRID) [PMID 33961781]; CBX5 (HPRD) [PMID 12242305]; CCAR2 (IntAct/BioGRID) [PMID 23752268]; CEBPB (BioGRID) [PMID 17301242]; CTBP1 (BioGRID/HPRD) [PMID 11022042, 20361981]; EIF6 (IntAct/BioGRID) [PMID 23752268]; ESR1 (BioGRID) [PMID 19893013]; ETV6 (IntAct/BioGRID/HPRD) [PMID 12590135]; FIP1L1 (IntAct/BioGRID) [PMID 23752268]; FOXP3 (IntAct/DIP/BioGRID) [PMID 17360565]; GFAP (BioGRID) [PMID 33961781]; GLS (BioGRID) [PMID 35864951]; H1-10 (IntAct/BioGRID) [PMID 23752268]; H3-3A (BioGRID) [PMID 17403666]; H3-3B (BioGRID) [PMID 17403666]; H3C13 (BioGRID) [PMID 12590135]; H3C14 (BioGRID) [PMID 12590135]; H3C15 (BioGRID) [PMID 12590135]; H4C1 (BioGRID) [PMID 12590135].
HDAC9 interacts with H4C11 (BioGRID) [PMID 12590135]; H4C12 (BioGRID) [PMID 12590135]; H4C13 (BioGRID) [PMID 12590135]; H4C14 (BioGRID) [PMID 12590135]; H4C15 (BioGRID) [PMID 12590135]; H4C16 (BioGRID) [PMID 12590135]; H4C2 (BioGRID) [PMID 12590135]; H4C3 (BioGRID) [PMID 12590135]; H4C4 (BioGRID) [PMID 12590135]; H4C5 (BioGRID) [PMID 12590135]; H4C6 (BioGRID) [PMID 12590135]; H4C8 (BioGRID) [PMID 12590135]; H4C9 (BioGRID) [PMID 12590135]; HBB (BioGRID) [PMID 33961781]; HDAC1 (BIND/BioGRID/HPRD) [PMID 10487760, 10655483, 12590135, 15711539, 16611996]; HDAC3 (BIND/IntAct/BioGRID/HPRD) [PMID 10655483, 12590135, 15711539]; HDAC4 (IntAct/BioGRID/HPRD) [PMID 12590135]; HDAC6 (IntAct/BioGRID) [PMID 25873389]; HEY2 (BioGRID) [PMID 11486045]; HINT1 (BioGRID) [PMID 22647378]; IGLL5 (BioGRID) [PMID 33961781]; IVL (BioGRID) [PMID 33961781]; JUN (BioGRID) [PMID 16611996]; MAML1 (BioGRID) [PMID 20203086]; MAPK10 (BioGRID) [PMID 16611996].
HDAC9 interacts with MAPK8 (BioGRID) [PMID 16611996]; MAPK9 (BioGRID) [PMID 16611996]; MEF2A (BIND/BioGRID/HPRD) [PMID 10487761, 10748098, 10825153]; MEF2B (BioGRID) [PMID 15567413]; MEF2C (IntAct/BioGRID) [PMID 20211142, 20936779]; MKI67 (IntAct/BioGRID) [PMID 23752268]; MORF4L2 (BioGRID) [PMID 14506250]; MYCN (BioGRID) [PMID 24952595]; NCOR1 (IntAct/BioGRID/HPRD) [PMID 12590135]; NOP2 (IntAct/BioGRID) [PMID 23752268]; NRIP1 (IntAct) [PMID 35914814]; NUP214 (BioGRID) [PMID 16356933]; NUP93 (IntAct/BioGRID) [PMID 23752268]; PARP1 (BioGRID) [PMID 20596014]; PKD1 (BioGRID) [PMID 15623513, 15738054]; PPARG (BioGRID) [PMID 21247904]; RBM14 (IntAct/BioGRID) [PMID 23752268]; RCC1 (IntAct/BioGRID) [PMID 23752268]; RFXANK (BioGRID) [PMID 15964851]; SERPINA1 (BioGRID) [PMID 33961781]; SERPINB5 (BioGRID) [PMID 33961781]; SFN (BioGRID) [PMID 15166223]; SIN3A (BioGRID/HPRD) [PMID 11959865, 12590135]; SIN3B (BioGRID/HPRD) [PMID 12590135]; SLC16A11 (IntAct) [PMID 28666119].
HDAC9 interacts with SMARCA4 (BioGRID) [PMID 20596014]; SMC3 (IntAct/BioGRID) [PMID 23752268]; SUMO1 (HPRD) [PMID 12590135]; SUMO2 (HPRD) [PMID 12590135]; SYK (BioGRID) [PMID 16288017]; TMPO (BioGRID) [PMID 23752268]; TOP1 (IntAct/BioGRID) [PMID 23752268]; TP53 (BioGRID) [PMID 20947501]; TPR (IntAct/BioGRID) [PMID 23752268]; TPX2 (IntAct/BioGRID) [PMID 23752268]; TRIM29 (BioGRID) [PMID 20947501]; USF1 (IntAct/HPRD) [PMID 19303849]; WNK1 (IntAct) [PMID 20936779]; WWTR1 (BioGRID) [PMID 25760078]; YWHAE (IntAct/BioGRID) [PMID 15166223, 20936779]; YWHAZ (BioGRID) [PMID 20936779]; ZBTB16 (HPRD) [PMID 12590135]; ZC3H11A (IntAct/BioGRID) [PMID 23752268].